Morphine
Homo sapiens, Harmonizome dataset HMDB Metabolites of Enzymes

A morphinane alkaloid that is a highly potent opiate analgesic psychoactive drug. Morphine acts directly on the central nervous system (CNS) to relieve pain but has a high potential for addiction, with tolerance and both physical and psychological dependence developing rapidly. Morphine is the most abundant opiate found in Papaver somniferum (the opium poppy). (Chemical Entities of Biological Interest Ontology, CHEBI_17303)

Link: http://www.hmdb.ca/metabolites/HMDB14440
Set type: metabolite
Association: protein-metabolite associations by manual literature curation
Measurement: association by literature curation

Genes (25):
OPRK1, UGT2B17, UGT1A10, CYP2D6, UGT2A3, CYP3A4, UGT1A7, ABCB1, UGT2B11, UGT2A1, UGT2B28, UGT1A3, UGT1A5, UGT1A8, UGT1A6, UGT1A9, UGT2B7, UGT2B15, CYP2C8, OPRD1, UGT2B10, OPRM1, UGT1A4, UGT1A1, UGT2B4
